Organism: Homo sapiens
Source: Gene Ontology annotations
Aspect: biological process
Evidence codes: IDA direct assay; TAS traceable author statement

Genes annotated directly (4):
- FSHB (follicle stimulating hormone subunit beta): involved in, TAS PMID:14557487
- SCP2 (sterol carrier protein 2): involved in, IDA PMID:1703300
- LHB (luteinizing hormone subunit beta): involved in, TAS PMID:14557487
- HSD3B1 (hydroxy-delta-5-steroid dehydrogenase, 3 beta- and steroid delta-isomerase 1): involved in, IDA PMID:1401999

GO term: progesterone biosynthetic process
The chemical reactions and pathways resulting in the formation of progesterone, a steroid hormone produced in the ovary which prepares and maintains the uterus for pregnancy. Also found in plants.
Identifier: GO:0006701
Synonyms: progesterone anabolism; progesterone biosynthesis; progesterone formation; progesterone synthesis
Parent terms: is a C21-steroid hormone biosynthetic process; is a ketone biosynthetic process; is a progesterone metabolic process; is a olefinic compound biosynthetic process
